GO term: ribonucleoprotein complex binding
Species: Sus scrofa
Database: Gene Ontology annotations
Description: Binding to a complex of RNA and protein.
Identifier: GO:0043021
Synonyms: protein-RNA complex binding; ribonucleoprotein binding; RNP binding
Parent terms: is a protein-containing complex binding
Child terms with annotated genes: signal recognition particle binding (6); snoRNP binding (1); ribosome binding (84); snRNP binding (7); RISC complex binding (4); preribosome binding (8)
Aspect: molecular function
Evidence codes: IBA biological aspect of ancestor; IEA electronic annotation

Genes annotated directly (3):
- RNF135 (ring finger protein 135): enables, IBA; IEA
- SECISBP2 (SECIS binding protein 2): enables, IBA; IEA
- UHMK1 (U2AF homology motif kinase 1): enables, IBA; IEA

Genes annotated directly: enables, IEA (20):
BOP1, CKAP5, EEFSEC, FXR1, GEMIN4, IFIH1, LOC102165761, LOC102165807, LONRF2, MDM2, PES1, PHF6, PRMT7, PRPF31, PRPF6, RNASEL, SMG6, TIMM50, WDR12, ZNF593

Genes annotated directly: enables, IBA (9):
- A0A287BHR5
- A0A5G2QST0
- A0A8W4F8X4
- A0A8W4FCJ8
- A0A8W4FH30
- A0A8W4FLJ0
- F1SBK3
- RPLP1 (ribosomal protein lateral stalk subunit P1)
- SECISBP2L (SECIS binding protein 2 like)

Further genes annotated to more specific terms (106):
NAA15, GTPBP4, SPCS1, MTRES1, UNK, ANG, CPEB4, GEMIN5, TMEM223, DAPL1, RACK1, DAP, NAA10, DDX3X, RBM23, SRP68, ABCE1, XPO5, ERAL1, EEF2, SHFL, DHX33, EIF2S1, METTL17, LETMD1,
DHX9, IMPACT, LETM1, RPS21, SBDS, DENR, NME1, USP16, EIF3K, OLA1, LTN1, UQCC5, EIF2A, TTC5, DNAJC2, MPV17L2, SRP19, MALSU1, IGHMBP2, OXA1L, TMA16, STRAP, LOC100626015, PYM1, LETM2,
LOC110258925, SND1, SERBP1, EIF1B, ZNF574, ZNF598, AFG2A, CPEB2, NEMF, HSPA5, EIF6, BAG6, DERL2, AFG2B, MAP3K20, CINP, RBM39, SEC61G, EIF1, CSDE1, EIF5A2, PTCD3, ZNF622, DERL3, SEC61A2,
UNG, MRRF, CPEB3, RHBDD2, MTOR, IFRD2, ABCF1, TMEM147, SNRPN, NPM1, PELO, A0A287BAW7, SRPRA, RBM3, SLFN14, TMCO1, GUF1, LOC100624586, YTHDF3, FMR1, SRP72, NVL, CCDC47, EIF5A, NOPCHAP1,
MTIF3, NDUFAB1, SEC61A1, TACO1, NMD3, MTRFR
